Set: regulation of non-canonical Wnt signaling pathway
Species: Homo sapiens
Database: Harmonizome dataset GO Biological Process Annotations 2025
Description: Any process that modulates the frequency, rate or extent of non-canonical Wnt signaling pathway. (Gene Ontology, GO_2000050)
Link: http://amigo.geneontology.org/amigo/term/GO:2000050
Set type: biological process
Association: gene-biological process associations from curated gene annotations
Measurement: association by literature curation

Genes (17):
DACT1, SPEF1, WNT5B, NPHP3, TIAM1, CSNK1E, DAAM2, NKD1, SFRP5, RSPO3, SFRP4, SFRP1, LBX2, RNF213, GPC3, ZNRF3, CSNK1D
